Organism: Homo sapiens
Source: Enrichr library GO Biological Process 2026
Set type: genes annotated to a Gene Ontology biological process
Resource: http://www.geneontology.org/

Genes (10):
AK3, AK4, DCTPP1, ENPP1, ENPP3, NME1, NME2, NME3, NME4, SMPDL3A

Gene set: Nucleoside Triphosphate Metabolic Process (GO:0009141)
